# SOX2 (SRY-box transcription factor 2)

Organism: Homo sapiens
Source: ChEA3, ARCHS4 co-expression library
Content: the 300 genes whose expression follows the factor's most closely across public RNA-seq samples

Co-expressed genes (300):
SOX21 SALL2 FGFBP3 ID4 CACNG7 LRRN1 RGMA SEMA6A SALL1 RND2 CECR2 TCF7L1 RCOR2 QKI HES1 SALL3 FAM181B AUTS2 FZD3 RPL41 SOX9 NPAS3 MARCKSL1 SOX1 VANGL2
HIP1 FGFR1 DCLK2 CSPG5 PTCH1 CADM4 FABP7 CRB2 TMSB15A LIN28A DDR1 ILDR2 ZIC5 EFS DTX4 CACHD1 GPC4 LRIG1 RPL9 NES ZNF532 TTYH1 TSPAN11 HSP90AA1 NLGN4X
POU3F3 TRIM71 POU3F2 FZD7 SMO HES5 PSIP1 MT-ATP8 GLI2 IGDCC3 SMOC1 FOXB1 NLGN2 RPS27 VRTN RPL37A IGF2BP1 RPL31 NTRK2 IL17RD SOX3 BOC METRN H4C3 MEX3A
SEPHS1 RPS29 SNRPF PTMA DPYSL3 CDH2 WSCD1 KHDRBS1 RPL6 ABI2 H3-3A ALDH7A1 KNOP1 ZNF738 PTN NR2F1 TEAD2 OLIG2 CSRP2 PCGF2 CBX1 RPL34 CHCHD3 GTF2IP1 WASF3
DHFR ZNF423 MEGF10 CBX2 RFX4 MAGED4B RPL36A CNMD POU3F4 GPM6B MIDN SFRP2 EXTL3 HMGB3 UBL5 USP44 HSPE1 ANOS1 KLHL23 CTNND2 SDK2 SLC7A3 RPS19 RPL17 PODXL
TUBB2B SOX12 PHC1 ZNF618 NTN1 APELA ACVR2B ZIC2 LLGL1 MSI2 IGF2BP3 SEMA5B SMARCC1 EPHB2 NASP ZSCAN10 PABPN1 RPLP1 HNRNPA1 RPL35A GPR173 GLI3 LARP7 FAT3 DNMT3B
ATP1B2 PTPRZ1 CENPV IGF2BP2 CNTFR PLEKHG4B RHBDL3 FZD2 TERF1 CYP2S1 ZIC3 RPS15AP38 AIF1L GAREM2 PMP2 ZNF219 ZIC1 NCALD ADGRL3 EDNRB POU5F1B MPDZ EN2 GOLM1 SCRG1
ZSCAN18 CKS2 NUCKS1 ZNF462 SLC16A1 GJC1 SEM1 ABAT ARL3 MYEF2 STOX2 SOX8 DNALI1 OTX2 RPL36 ANXA11 KIF1B POU2F1 HMGN2P4 DPYSL4 COXFA4 SSBP3 MYH10 TYRO3 ATP5MC2
FAM131B COL26A1 RPL13A YWHAE CDH20 GRIK5 RCN2 POU5F1 ADGRL1 SNRPD1 DTX3 MBNL1 SDC3 PATZ1 HHLA1 RPS24 OTX1 PHLPP1 DYNLT2B JARID2 ADGRL2 B4GALNT4 RPS14 DRAXIN PIMREG
CETN2 LRRC4B SFRP1 DPYSL5 BEX3 SYT11 TRIM24 RPL21 TMEM256 PEA15 TMEM200C ETV1 MTATP8P2 SALL4 CDO1 GPM6A KLHDC8A RASSF10 VASH2 CFAP210 HESX1 RPS15A COX7C TMEM97 ADCYAP1R1
CTBP2 CA14 DPPA4 ZNF608 FBN3 NDUFS5 ADGRV1 TOX3 NCAN SINHCAF RPL7 TMA7 TRIB2 PCDHGC3 GDPD2 SMARCA4 ZNF48 PHF21B SEPTIN3 MAGED4 TSPAN18 NBEAL1 GULP1 RBPMS2 CHD7
PTPRS BPTF KIAA1958 NKAIN4 RPS20 NKAIN1 HNRNPA0 RPL6P2 POU3F1 LOC102724560 SPON1 TAGLN2 ELF4 PLP2 CAST CDH4 NDN FOXG1 ARPC1B COL4A6 MAGI1 CCNB1IP1 FIGN SHISA3 PTPRD
